Lrsam1
Mus musculus, miEAA, NPInter mature

microRNAs (3):
mmu-miR-143-3p, mmu-miR-718, mmu-miR-671-3p
